Organism: Xenopus tropicalis
Source: Gene Ontology annotations
Aspect: cellular component
Evidence codes: IBA biological aspect of ancestor; IEA electronic annotation

Genes annotated directly (4):
- hus1: part of, IEA; IBA
- rad1: part of, IBA
- rad9a: part of, IEA; IBA
- rad9b: part of, IEA; IBA

GO term: checkpoint clamp complex
Conserved heterotrimeric complex of PCNA-like proteins that is loaded onto DNA at sites of DNA damage.
Identifier: GO:0030896
Synonyms: CCC; Rad9-Hus1-Rad1 (9-1-1) clamp complex
Parent terms: is a nuclear protein-containing complex; part of condensed nuclear chromosome
